Organism: Homo sapiens
Source: miEAA, NPInter mature

microRNAs (2):
hsa-miR-134-5p, hsa-miR-3118

microRNA set: CTD-2060F24.1
